# ZNF852 (zinc finger protein 852)

Organism: Homo sapiens
Source: ChEA3 tissue library, other lower GI
Content: genes co-expressed with the factor in samples of this tissue

Co-expressed genes (300):
ZNF721, RP11-474D14.2, MCTS2, KANSL1L, ZNF441, TRNT1, TAS2R20, CLHC1, CBR4, RP11-192M23.1, MFAP3, NUFIP2, RP11-526D8.11, TIGD7, DDX6, SUV39H2, PDE6C, ZFYVE16, VNN3P, DNAJB14, CDH12P2, ZNF107, MTMR7, ALG10B, ERI1,
AACSP1, ZBED8, ZNF182, EFCAB7, OTUD6B, RLIG1, MAP3K2, ZNF17, ZMYM1, TUBE1, RCHY1, ZNF33A, TAS2R14, WDR35, ZBTB26, ALG6, CRYZP1, CTC-493P15.2, ZNF780B, CCNT2, ZNF420, PFN1P2, MOB1B, AEBP2, KLHL7,
DPY19L1P1, RANBP6, ZNF41, SMC6, STAM2, G2E3, SNX16, SCAF11, SLFN12, YIPF6, POLI, TRMT13, ZNF627, TAF1A, RPE, MYSM1, CCNJ, ZNF253, PAN3, MTX3, ZNF502, RNF138, RASA2, IFT80, TMEM167A,
ZNF195, ZNF350, BCLAF1, CCDC117, RBM12B, RUFY2, CHIC1, DCUN1D1, USP45, CHML, DPY19L2P1, ZNF254, EXOC8, RBAK, ZNF184, CHORDC1, AC007000.10, ZNF92, RBM45, ZNF354C, KLHL9, ASB4, TRAPPC6B, ANGEL2, CALM2P2,
IGIP, ERGIC2, TSSK4, UBE2W, CCT6A2P, ZBTB41, PTAR1, ZBTB44, RP3-382I10.7, RP11-255H23.2, MANEA, ZNF25, ZFP28, RBM26, MBTD1, RPS6KB1, EFCAB13, ZBTB6, GNRH1, ZNF37BP, USP37, PRMT3, ZNF443, SNX14, TRIM23,
APPBP2, ZNF624, ZFAND6, GTF2H2C_2, TRIQK, SOCS4, MAP4K3, TMEM106B, KRABD5, RP11-488L18.4, LARP4, ATG4C, ZBTB33, AC008914.1, CTDSPL2, SPDYA, ZNF84, MIER1, GPR85, BAG4, ZNF823, SEPTIN14, ZNF699, SPCS3, KRR1P1,
ZNF770, CLK4, LYSMD3, AC026348.1, TRIM33, UBA6, PCDHB12, PHC3, CMTM6, RP3-468K18.6, ZDHHC17, AKAP11, ZNF614, PURB, WDR5B, TRUB1, EMC2, POT1, WDR36, FAM76B, LTN1, KLHL28, RP13-210D15.8, BNIP3P26, HNRNPU,
RFX3, GGNBP1, CEP85L, ZNF736, PIGN, ELMOD2, SIRT1, SLC25A40, NEDD1, TM4SF18, RP11-536L3.4, ZNF670, TLCD4-RWDD3, AL596220.1, DIS3, AC079753.4, TRAPPC13, SAMD3, SLC68A2P, YOD1, HAUS6, HECTD2, ZNF763, RMP64, NFAT5,
CARF, MINDY3, INSL4, FOXD4L5, ZNF248, POLE2, BRAF, FGFR1OP2, CATSPERE, KATNAL1, UBN2, ZBTB1, GNPDA2, ZNF214, FBXO11, ZNF680, RP4-800G7.3, SFPQ, ARL6, ZFP69, ORC2, FASTKD3, IKZF5, DCAF17, IPO11,
FSD1L, KATNBL1, PIAS2, RP11-219A15.1, FNBP1L, GABPA, RORA, ZPBP2, ZFAND4, PP2D1, GUF1, CLOCK, TMED8, RSPRY1, SLC35A5, ELOCP19, ETNK1, GTF2A1, ZBED5, MFN1, APPL1, ZNF654, VPS54, GPR180, RAB11FIP2,
ZNF326, RNF139, PCNX4, ZBTB24, RP5-1049G16.4, CTD-2623N2.3, GMFB, GOLT1B, ZNF621, CUL5, FAM151B, DCUN1D4, VN1R83P, PTPN4, PIK3R1, KLF8, SMARCAD1, ZBTB11, ZNF24, RC3H2, SLC30A7, BTBD10, RBM7, ZNF180, LRRC70,
ZNF781, RP11-64D22.1, TEX35, ZBTB10, CCNT1, RUFY3, FAM114A2, BIRC2, JRKL, C2orf69, ZXDA, RP1-290F12.3, NPIPB9, ZNF85, ZNF655, G3BP1, FPGT, ARPP19, ZNF33B, ADAM10, CARNMT1, ZNF12, MTCYBP14, RP11-29O13.1, YTHDC2
